GOBP_RESPONSE_TO_RAPAMYCIN
Homo sapiens, MSigDB 2026.2.Hs, GO biological process

response to rapamycin

Exact source: GO:1901355

Members (6):
HNRNPD, FOXP3, AKT1, LARP1, HNF1A, GOLPH3
